Organism: Mus musculus
Source: Gene Ontology annotations
Aspect: molecular function
Evidence codes: IEA electronic annotation; ISO sequence orthology; ISS sequence or structural similarity

Genes annotated directly (1):
- Whr1 (winged helix repair factor 1): enables, ISS; IEA; ISO

GO term: transcription factor TFIIH holo complex binding
Binding to a transcription factor TFIIH holo complex.
Identifier: GO:0062058
Parent terms: is a protein-containing complex binding
